Set: PHENYLBUTAZONE
Species: Homo sapiens
Database: Harmonizome dataset DGIdb Drug Targets 2026
Description: A member of the class of pyrazolidines that is 1,2-diphenylpyrazolidine-3,5-dione carrying a butyl group at the 4-position. (Chemical Entities of Biological Interest Ontology, CHEBI_48574)
Link: https://dgidb.org/results?searchType=drug&searchTerms=PHENYLBUTAZONE
Set type: drug
Association: protein-drug associations by data aggregation and curation
Measurement: association by data aggregation

Genes (12):
PTGIS, ALB, PTGS2, FPR1, PTGS1, PTGER2, CYP2C9, CYP2C19, CYP1A2, CYP2D6, CYP3A4, EHMT2
